germ plasm
Xenopus tropicalis, Gene Ontology annotations

Differentiated cytoplasm associated with an oocyte, egg or early embryo that will be inherited by the cells that will give rise to the germ line.

Identifier: GO:0060293
Parent terms: is a cytoplasm
Child terms with annotated genes: P granule (17)
Aspect: cellular component
Evidence codes: IDA direct assay; IEA electronic annotation; ISS sequence or structural similarity

Genes annotated directly (2):
- nanos1 (nanos homolog 1): located in, ISS
- dazl (deleted in azoospermia-like): located in, IDA PMID:14745962; IEA

Further genes annotated to more specific terms (17):
tdrd1, tdrd5, mael, asz1, ddx3x, tdrd7, piwil3, henmt1, mov10, XB5951253, tdrkh, ddx4, helz, snrpg, piwil2, tdrd6, piwil4
